Oligodendrocytes, Vascularized and functional brain organoid
Homo sapiens, singleCellBase

Subtypes: Oligodendrocyte progenitors
Papers: Vascularized Human cortical organoids (vOrganoids) model cortical development in vivo
Tissue: Vascularized and functional brain organoid

Markers, PMID 32401820 (2):
OLIG1, OLIG2
